Set: TG(20:3(5Z,8Z,11Z)/20:4(8Z,11Z,14Z,17Z)/18:3(6Z,9Z,12Z))
Species: Homo sapiens
Database: Harmonizome dataset HMDB Metabolites of Enzymes
Link: http://www.hmdb.ca/metabolites/HMDB51323
Set type: metabolite
Association: protein-metabolite associations by manual literature curation
Measurement: association by literature curation

Genes (34):
- MOGAT2 (monoacylglycerol O-acyltransferase 2)
- PNLIPRP1 (pancreatic lipase related protein 1)
- LIPG (lipase G, endothelial type)
- DGAT1 (diacylglycerol O-acyltransferase 1)
- P4HB (prolyl 4-hydroxylase subunit beta)
- APOE (apolipoprotein E)
- APOB (apolipoprotein B)
- PNLIPRP2 (pancreatic lipase related protein 2 (gene/pseudogene))
- PNPLA3 (patatin like domain 3, 1-acylglycerol-3-phosphate O-acyltransferase)
- CPT2 (carnitine palmitoyltransferase 2)
- LIPA (lipase A, lysosomal acid type)
- DGAT2 (diacylglycerol O-acyltransferase 2)
- MGLL (monoglyceride lipase)
- LIPF (lipase F, gastric type)
- PNPLA4 (patatin like domain 4, phospholipase and triacylglycerol lipase)
- LIPE (lipase E, hormone sensitive type)
- CEL (carboxyl ester lipase)
- PLB1 (phospholipase B1)
- CD36 (CD36 molecule (CD36 blood group))
- APOA4 (apolipoprotein A4)
- LIPC (lipase C, hepatic type)
- LPL (lipoprotein lipase)
- MOGAT1 (monoacylglycerol O-acyltransferase 1)
- MOGAT3 (monoacylglycerol O-acyltransferase 3)
- APOC3 (apolipoprotein C3)
- PNLIP (pancreatic lipase)
- CPT1B (carnitine palmitoyltransferase 1B)
- APOA5 (apolipoprotein A5)
- SLC27A1 (solute carrier family 27 member 1)
- CES1 (carboxylesterase 1)
- APOA1 (apolipoprotein A1)
- CETP (cholesteryl ester transfer protein)
- CPT1A (carnitine palmitoyltransferase 1A)
- MTTP (microsomal triglyceride transfer protein)
